Organism: Mus musculus
Source: MSigDB 2026.2.Mm, Mammalian Phenotype Ontology

Members (5):
Casp9, Cfap206, Hsf2, Myo9a, Sec23a

Gene list: MP_BRAIN_VENTRICLE_STENOSIS
abnormal narrowing or constriction of one or more of the four communicating cavities within the brain that are continuous with the central canal of the spinal cord
Exact source: MP:0013228
